# chloride transmembrane transporter activity

Organism: Drosophila melanogaster
Source: Gene Ontology annotations
Aspect: molecular function
Evidence codes: IBA biological aspect of ancestor; IDA direct assay; IEA electronic annotation

Enables the transfer of chloride ions from one side of a membrane to the other.

Genes annotated directly (5):
- ClC-a (Chloride channel-a): enables, IEA
- ClC-b (Chloride channel-b): enables, IEA
- Nha1 (Na[+]/H[+] hydrogen antiporter 1): enables, IDA PMID:26324901
- Prestin (prestin): enables, IBA
- ClC-c (Chloride channel-c): enables, IEA

Further genes annotated to more specific terms (34):
pHCl-1, Rdl, CG10413, CG8916, pHCl-2, CG3638, ort, SerT, Best2, CG12773, Clic, CG6927, NKCC, Ncc69, Ae2, Best4, Gat, CG10353, tty, alka, SecCl, wwk, HisCl1, Best1, Grd,
DAT, CG6938, Vmat, kcc, Best3, prt, Lcch3, GluClalpha, subdued

Identifier: GO:0015108
Synonyms: chloride ion transmembrane transporter activity
Parent terms: is a monoatomic anion transmembrane transporter activity
Child terms with annotated genes: chloride channel activity (26); chloride:monoatomic cation symporter activity (10); chloride:proton antiporter activity (2); chloride:bicarbonate antiporter activity (1)
